Kidney_Takahashi03_30genes_chromophobe
Homo sapiens, GeneSigDB

Table 3. Relatively more highly expressed genes in chromophobe RCC/oncocytoma. Top 30 differential expressed cDNA in are listed. They are significantly more highly expressed in chromophobe RCC/oncocytoma compared to all other types of kidney tumors studied by 10ÿ000 times of permutation test. Fold change indicates chromophobe RCC/oncocytoma have relatively higher expression of this fold change compared to all other types of kidney tumors studied

Tissue: Kidney
Study organism: Human
Platform: Custom cDNA Array
Source paper: PMID 14555994, Table31

Genes (26):
PLCG2, NNT, GABARAPL1, CPXM2, CKB, IQCK, SMIM5, MAN1C1, ZDHHC3, HSD11B2, LIMS1, GOT1, PLEKHB2, FNIP2, LDHD, RRAGD, PPARGC1A, EVI5, NEDD4L, OGDHL, PLLP, TMEM101, TSPAN7, PTPN3, CA2,
PTGER3
